Set: ryr
Species: Homo sapiens
Database: Harmonizome dataset GeneRIF Biological Term Annotations
Description: A voltage-gated calcium-release channel complex of the sarcoplasmic or endoplasmic reticulum. It plays an important role in the excitation-contraction (E-C) coupling of muscle cells. RyR comprises a family of ryanodine receptors, widely expressed throughout the animal kingdom. (Gene Ontology, GO_1990425)
Set type: biological term
Association: gene-biological term associations from literature-supported statements describing functions of genes
Measurement: association by literature curation

Genes (10):
RYR2, FKBP1B, CYP2B6, ITPKB, ITPR1, GSTM2, RYR1, CPT2, ACADVL, RYR3
